positive regulation of mitochondrial electron transport, NADH to ubiquinone
Homo sapiens, Gene Ontology annotations

Any process that activates or increases the frequency, rate or extent of mitochondrial electron transport, NADH to ubiquinone.

Identifier: GO:1902958
Synonyms: positive regulation of oxidative phosphorylation, NADH to ubiquinone; up regulation of mitochondrial electron transport, NADH to ubiquinone; up regulation of oxidative phosphorylation, NADH to ubiquinone; up-regulation of mitochondrial electron transport, NADH to ubiquinone; up-regulation of oxidative phosphorylation, NADH to ubiquinone; upregulation of mitochondrial electron transport, NADH to ubiquinone
Parent terms: is a positive regulation of cellular respiration; is a regulation of mitochondrial electron transport, NADH to ubiquinone
Regulates: positively regulates mitochondrial electron transport, NADH to ubiquinone
Aspect: biological process
Evidence codes: IEA electronic annotation; IMP mutant phenotype; TAS traceable author statement

Genes annotated directly (3):
- PARK7 (Parkinsonism associated deglycase): involved in, IMP PMID:19822128; IEA
- PINK1 (PTEN induced kinase 1): involved in, TAS PMID:21138942
- ISCU (iron-sulfur cluster assembly enzyme): involved in, IMP PMID:20436681
